Renal function-related traits (sCR)
Homo sapiens, Harmonizome dataset GWAS Catalog SNP-Phenotype Associations

Link: https://www.ebi.ac.uk/gwas/search?query=Renal function-related traits (sCR)
Set type: phenotype
Association: gene-phenotype associations by manual GWAS curation
Measurement: genetic association by data aggregation from genome-wide association and other genetic association studies

Genes (7):
- WDR72 (WD repeat domain 72)
- SHROOM3 (shroom family member 3)
- BCAS3 (BCAS3 microtubule associated cell migration factor)
- PDILT (protein disulfide isomerase like, testis expressed)
- ALDH2 (aldehyde dehydrogenase 2 family member)
- HCG26 (HLA complex group 26)
- RGS14 (regulator of G protein signaling 14)
